# negative regulation of amyloid precursor protein catabolic process

Organism: Homo sapiens
Source: Gene Ontology annotations
Aspect: biological process
Evidence codes: IC inferred by curator; IDA direct assay; IEA electronic annotation; IMP mutant phenotype; ISS sequence or structural similarity

Any process that stops, prevents or reduces the frequency, rate or extent of amyloid precursor protein catabolic process.

Genes annotated directly (8):
- FLOT2 (flotillin 2): involved in, IMP PMID:24612608
- PRNP (prion protein (Kanno blood group)): involved in, ISS (has output APP; has input BACE1; occurs in membrane raft); IEA
- MIR29B1 (microRNA 29b-1): acts upstream of, IDA (causally upstream of negative regulation of amyloid-beta formation; has output APP) PMID:18434550
- ROCK1 (Rho associated coiled-coil containing protein kinase 1): involved in, IMP (has input APP; has output APP; negatively regulates amyloid-beta formation) PMID:24305806; IMP (has output APP; has output APP) PMID:27853422
- MIR107 (microRNA 107): involved in, IC PMID:18234899
- MIR29A (microRNA 29a): acts upstream of, IDA (causally upstream of negative regulation of amyloid-beta formation; has output APP) PMID:18434550
- MIR15B (microRNA 15b): acts upstream of, IDA (has output APP; has output APP; has output APP) PMID:29961672
- SORL1 (sortilin related receptor 1): involved in, IDA PMID:16407538; IMP PMID:17855360; IMP PMID:21989385; IEA

Further genes annotated to more specific terms (28):
- ABCA7 (ATP binding cassette subfamily A member 7)
- ADAM10 (ADAM metallopeptidase domain 10)
- APOE (apolipoprotein E)
- APP (amyloid beta precursor protein)
- BIN1 (bridging integrator 1)
- CHRNA7 (cholinergic receptor nicotinic alpha 7 subunit)
- CLU (clusterin)
- GDPD5 (glycerophosphodiester phosphodiesterase domain containing 5)
- GGA3 (golgi associated, gamma adaptin ear containing, ARF binding protein 3)
- HAP1 (huntingtin associated protein 1)
- IGF1 (insulin like growth factor 1)
- MIR103A1 (microRNA 103a-1)
- MIR153-1 (microRNA 153-1)
- MIR15A (microRNA 15a)
- MIR16-1 (microRNA 16-1)
- MIR186 (microRNA 186)
- MIR24-1 (microRNA 24-1)
- MIR298 (microRNA 298)
- MIR29C (microRNA 29c)
- MIR339 (microRNA 339)
- MIR361 (microRNA 361)
- MIR455 (microRNA 455)
- NTRK2 (neurotrophic receptor tyrosine kinase 2)
- PIN1 (peptidylprolyl cis/trans isomerase, NIMA-interacting 1)
- RTN1 (reticulon 1)
- RTN2 (reticulon 2)
- RTN3 (reticulon 3)
- RTN4 (reticulon 4)

Identifier: GO:1902992
Synonyms: down regulation of amyloid precursor protein breakdown; down regulation of amyloid precursor protein catabolic process; down regulation of amyloid precursor protein catabolism; down regulation of amyloid precursor protein degradation; down regulation of APP catabolic process; down regulation of APP catabolism
Parent terms: is a negative regulation of protein metabolic process; is a regulation of amyloid precursor protein catabolic process
Regulates: negatively regulates amyloid precursor protein catabolic process
Child terms with annotated genes: negative regulation of amyloid-beta formation (34)
